# resistance to chemicals: decreased (polidocanol)

Organism: Saccharomyces cerevisiae S288C
Source: Saccharomyces Genome Database phenotype annotations

Genes whose perturbation gives this phenotype (3):
- PDR3 (drug-responsive transcription factor PDR3): null, classical genetics PMID:17881724
- PDR5 (ATP-binding cassette multidrug transporter PDR5): null, classical genetics PMID:17881724
- VMR1 (putative ATP-binding cassette multidrug transporter VMR1): null, classical genetics PMID:20846144

Parent terms: is a resistance to chemicals: decreased
